cellular response to gonadotropin-releasing hormone
Homo sapiens, Gene Ontology annotations

Any process that results in a change in state or activity of a cell (in terms of movement, secretion, enzyme production, gene expression, etc.) as a result of a gonadotropin-releasing hormone stimulus. Gonadotropin-releasing hormone (GnRH) is a peptide hormone responsible for the release of follicle-stimulating hormone (FSH) and luteinizing hormone (LH) from the anterior pituitary. GnRH is synthesized and released by the hypothalamus.

Identifier: GO:0097211
Synonyms: cellular response to GnRH; cellular response to gonadotrophin-releasing hormone
Parent terms: is a cellular response to peptide hormone stimulus; is a response to gonadotropin-releasing hormone
Aspect: biological process
Evidence codes: IEA electronic annotation; ISS sequence or structural similarity

Genes annotated directly (5):
- CRHBP (corticotropin releasing hormone binding protein): involved in, ISS; IEA
- GNRHR (gonadotropin releasing hormone receptor): involved in, IEA
- GNRHR2 (gonadotropin releasing hormone receptor 2 (pseudogene)): involved in, IEA
- GPR173 (G protein-coupled receptor 173): involved in, IEA
- MGARP (mitochondria localized glutamic acid rich protein): involved in, ISS
